Nestor-Guillermo progeria syndrome
Xenopus laevis, Alliance of Genome Resources disease annotations

A progeroid syndrome that is characterized by lipoatrophy, osteoporosis, and very severe osteolysis. Patients have no cardiovascular impairment, diabetes mellitus, or hypertriglyceridemia, but suffer profound skeletal abnormalities that affect their quality of life and that has material basis in homozygous mutation in the BANF1 gene on chromosome 11q13. Onset is after 2 years of age.

Identifier: DOID:0081334
Synonyms: NGPS; PROGERIA SYNDROME, CHILDHOOD-ONSET, WITH OSTEOLYSIS; PSCOO
Parent terms: is a autosomal recessive disease; is a progeroid syndrome; is a Progeria Syndrome, Childhood-Onset; is a Osteolysis
Evidence codes: IEA electronic annotation

Associated genes (2):
- banf1.S (barrier to autointegration nuclear assembly factor 1 S homeolog): implicated via orthology, IEA based on BANF1 (Hsa)
- banf1.L (barrier to autointegration nuclear assembly factor 1 L homeolog): implicated via orthology, IEA based on BANF1 (Hsa)
